# calcium ion sequestering activity

Organism: Mus musculus
Source: Gene Ontology annotations
Aspect: molecular function
Evidence codes: IBA biological aspect of ancestor; IDA direct assay; IEA electronic annotation; IMP mutant phenotype; ISO sequence orthology

Binding to a calcium ion to prevent it from interacting with other partners or to inhibit its localization to the area of the cell or complex where it is active.

Genes annotated directly (3):
- Casq1 (calsequestrin 1): enables, IBA
- Casq2 (calsequestrin 2): enables, IMP PMID:16932808; IBA; IEA; ISO
- Hrc (histidine rich calcium binding protein): enables, IDA PMID:17526652

Identifier: GO:0140314
Parent terms: is a metal ion sequestering activity
